Organism: Homo sapiens
Source: Harmonizome dataset PFOCR Pathway Figure Associations 2023
Set type: pathway

Genes (8):
- EGFR (epidermal growth factor receptor)
- MET (MET proto-oncogene, receptor tyrosine kinase)
- OCLN (occludin)
- AK1 (adenylate kinase 1)
- JUP (junction plakoglobin)
- RAN (RAN, member RAS oncogene family)
- EPHA2 (EPH receptor A2)
- REN (renin)

Gene set: PMC2206598__F4
Regulatory networks sensitive to tyrosine kinase inhibitors in H3255 and MKN45 cells revealed by PhosphpScan-SILAC study (Pathway Figure Optical Character Recognition, )
Study: PMC2206598
Link: https://pfocr.wikipathways.org/figures/PMC2206598__F4.html
